Organism: Homo sapiens
Source: Probes & Drugs

Targets (7):
- FLT1 (fms related receptor tyrosine kinase 1): inhibitor
- FLT3 (fms related receptor tyrosine kinase 3): inhibitor
- FLT4 (fms related receptor tyrosine kinase 4): inhibitor
- KDR (kinase insert domain receptor): inhibitor; biochemical pActivity 8.3
- KIT (KIT proto-oncogene, receptor tyrosine kinase): inhibitor; biochemical pActivity 8.7; drug target
- PDGFRA (platelet derived growth factor receptor alpha): inhibitor
- PDGFRB (platelet derived growth factor receptor beta): inhibitor; biochemical pActivity 8.4

Compound: FAMITINIB
